GO term: regulation of synaptic transmission, glutamatergic
Species: Xenopus tropicalis
Database: Gene Ontology annotations
Description: Any process that modulates the frequency, rate or extent of glutamatergic synaptic transmission, the process of communication from a neuron to another neuron across a synapse using the neurotransmitter glutamate.
Identifier: GO:0051966
Parent terms: is a modulation of chemical synaptic transmission
Regulates: regulates synaptic transmission, glutamatergic
Child terms with annotated genes: negative regulation of synaptic transmission, glutamatergic (2); positive regulation of synaptic transmission, glutamatergic (6); regulation of glutamate secretion, neurotransmission (1)
Aspect: biological process
Evidence codes: IBA biological aspect of ancestor

Genes annotated directly: involved in, IBA (11):
- grm1 (glutamate receptor, metabotropic 1)
- grm3 (glutamate receptor, metabotropic 3)
- grm4 (glutamate receptor metabotropic 4)
- grm5 (glutamate receptor, metabotropic 5)
- grm7 (glutamate receptor, metabotropic 7)
- grm8 (glutamate receptor, metabotropic 8)
- grm8l (glutamate receptor, metabotropic 8 like)
- homer1 (homer scaffold protein 1)
- homer2 (homer scaffold protein 2)
- homer3 (homer scaffold protein 3)
- ophn1 (oligophrenin 1)

Further genes annotated to more specific terms (9):
- slc38a2 (solute carrier family 38 member 2)
- cacng8 (calcium channel, voltage-dependent, gamma subunit 8)
- cacng4 (calcium channel, voltage-dependent, gamma subunit 4)
- cacng5 (calcium channel, voltage-dependent, gamma subunit 5)
- drd2 (dopamine receptor D2)
- cacng2 (calcium channel, voltage-dependent, gamma subunit 2)
- drd4 (dopamine receptor D4)
- cacng3 (calcium channel, voltage-dependent, gamma subunit 3)
- cacng7 (calcium channel, voltage-dependent, gamma subunit 7)
